# PMC10838060__F3

Organism: Homo sapiens
Source: Harmonizome dataset PFOCR Pathway Figure Associations 2024
Set type: pathway
Association: protein-pathway associations extracted from figures in published literature
Measurement: association by literature curation

cGAS-STING and JAK–STAT pathways (Pathway Figure Optical Character Recognition, )

Genes (9):
- IRF3 (interferon regulatory factor 3)
- RNASE7 (ribonuclease A family member 7)
- SOCS1 (suppressor of cytokine signaling 1)
- SOCS3 (suppressor of cytokine signaling 3)
- JAK1 (Janus kinase 1)
- CGAS (cyclic GMP-AMP synthase)
- TBK1 (TANK binding kinase 1)
- USP18 (ubiquitin specific peptidase 18)
- TYK2 (tyrosine kinase 2)

Study: PMC10838060
Link: https://pfocr.wikipathways.org/figures/PMC10838060__F3.html
